Organism: Rattus norvegicus
Source: Gene Ontology annotations
Aspect: biological process
Evidence codes: ISO sequence orthology

Genes annotated directly (2):
- Tap2 (transporter 2, ATP binding cassette subfamily B member): involved in, ISO
- Tap1 (transporter 1, ATP binding cassette subfamily B member): involved in, ISO

Further genes annotated to more specific terms (3):
Tmem94, Atp2a3, Atp2a2

GO term: cytosol to endoplasmic reticulum transport
The directed movement of substances from the cytosol to the endoplasmic reticulum of a cell.
Identifier: GO:0046967
Synonyms: cytosol to ER transport
Parent terms: is a intracellular transport; is a transmembrane transport
Child terms with annotated genes: magnesium ion transport from cytosol to endoplasmic reticulum (1); calcium ion transport from cytosol to endoplasmic reticulum (2)
